Organism: Mus musculus
Source: miEAA, GO Annotations indirect mature

microRNAs (18):
- mmu-miR-677-5p
- mmu-miR-706
- mmu-miR-1933-3p
- mmu-miR-324-3p
- mmu-miR-431-5p
- mmu-miR-383-5p
- mmu-miR-181a-5p
- mmu-miR-301b-3p
- mmu-miR-669e-5p
- mmu-miR-466i-5p
- mmu-miR-466k
- mmu-miR-15a-5p
- mmu-miR-5123
- mmu-miR-362-5p
- mmu-miR-3074-2-3p
- mmu-miR-466l-5p
- mmu-miR-466d-5p
- mmu-miR-105

microRNA set: renal sodium ion absorption (GO:0070294)
